Organism: Homo sapiens
Source: miEAA, miRPathDB GO Biological process mature

microRNAs (2):
- hsa-miR-27a-3p
- hsa-miR-484

microRNA set: negative regulation of hypoxia-induced intrinsic apoptotic signaling pathway
